Gene set: Receptors, Interleukin-6
Species: Homo sapiens
Database: Enrichr library PhenGenI Association 2021
Set type: genes mapped to variants associated with a trait
Resource: https://www.ncbi.nlm.nih.gov/gap/phegeni

Genes (46):
ADAR AHCYP4 ASB13 ATRAID CAD EIF4HP1 ESRRG FAM114A1 FPGT-TNNI3K IL6R KCNN3 LETR1 LINC00595 LOC101927351 LOC101927998 MIR3164 MIR574 MRPS18BP2 MYEOV PDE1C PIK3R1 POU2F1 PRLR RBMS3-AS2 RNU7-64P
RPA2 RPL26P5 RPL35P4 RPSAP17 RPSAP22 SHE SLC30A3 SLC5A6 SPEF2 SS18 SSBP2 SUMO2P4 TCF23 TDRD10 TGFBR2 TMEM156 TNNI3K TRHDE VGLL2 ZMIZ1-AS1 ZNF521
